Organism: Homo sapiens
Source: miEAA, NPInter mature

microRNAs (34):
- hsa-miR-1207-3p
- hsa-miR-125b-2-3p
- hsa-miR-1286
- hsa-miR-1299
- hsa-miR-148a-3p
- hsa-miR-148b-3p
- hsa-miR-152-3p
- hsa-miR-18a-3p
- hsa-miR-202-3p
- hsa-miR-29a-3p
- hsa-miR-29b-2-5p
- hsa-miR-29c-3p
- hsa-miR-3065-3p
- hsa-miR-3130-3p
- hsa-miR-3157-5p
- hsa-miR-3169
- hsa-miR-3190-5p
- hsa-miR-331-3p
- hsa-miR-365a-3p
- hsa-miR-378a-3p
- hsa-miR-4258
- hsa-miR-4268
- hsa-miR-4313
- hsa-miR-452-3p
- hsa-miR-516a-3p
- hsa-miR-516b-3p
- hsa-miR-539-5p
- hsa-miR-541-3p
- hsa-miR-558
- hsa-miR-595
- hsa-miR-648
- hsa-miR-874-3p
- hsa-miR-877-3p
- hsa-miR-941

microRNA set: PIGS
